Organism: Homo sapiens
Source: miEAA, miRPathDB GO Biological process mature

microRNAs (8):
hsa-miR-153-3p hsa-miR-128-1-5p hsa-miR-451a hsa-miR-19a-3p hsa-miR-29a-3p hsa-miR-128-2-5p hsa-miR-9-5p hsa-miR-205-5p

microRNA set: modulation of chemical synaptic transmission
